Set: Chiari malformation type 4
Species: Homo sapiens
Database: Enrichr library Rare Diseases GeneRIF ARCHS4 Predictions
Set type: genes associated with a disease
Resource: https://www.ncbi.nlm.nih.gov/gene/about-generif

Genes (200):
ABL1, ACTN1, ACTN4, ADAM9, ADGRA2, AFAP1, AKT1, ANKRD52, AP3D1, APP, ARHGAP35, ARHGEF17, ATN1, ATP2B4, ATRN, BCAR1, BCL9L, BOK, CAPN2, CAVIN1, CCND1, CD151, CD248, CDC42BPB, CDC42EP1,
CENPB, CHPF, CHPF2, CIC, CKAP4, CLIP2, CLPTM1, CNOT12, COL12A1, COL16A1, COL1A1, COL1A2, COL4A2, COL5A1, COL5A2, COL6A1, COL6A2, COL6A3, CRIM1, CTIF, CYP2D6, CYTH3, DAG1, DAPK3, DPYS,
DVL1, DVL3, DYNC1H1, ECE1, EFEMP2, EHD2, EIF4G1, EMILIN1, ERF, EVC, EXOC7, EXT1, FAM120A, FAM168B, FBN1, FETUB, FKBP10, FLNA, FN1, FRMD6, FSTL1, GALNT2, GANAB, GAS6, GBF1,
GNB1, GPC1, GPR107, GTF3C1, H6PD, HDLBP, HEG1, HNRNPUL1, HSD17B6, HTRA1, INF2, INPPL1, INTS1, IRS1, ITGB1, KDM5C, KIRREL1, KNG1, LAMB1, LAMB2, LAMC1, LAMP1, LASP1, LMNA, LOXL2,
LRP1, LRRC59, MAP4, MGAT4B, MINK1, MMP14, MPRIP, MRC2, MTSS2, MXRA8, MYH9, MYO1B, MYO1C, MYOF, NACC2, NCOR2, NDST1, NFE2L1, NIBAN2, NID1, NOTCH2, NT5E, NUCB1, ORM2, OSMR,
P4HB, PARVA, PCDHGB5, PHRF1, PIP5K1C, PKD1P1, PLCG1, PLOD1, PLOD3, PLXNA1, PLXNB2, POFUT2, PON1, PRRC2A, PRRC2B, PTK7, PTPN11, PTPN23, PVR, PXDC1, PXDN, RAB11FIP5, RAI1, RP11-958N24.1, RP4-608O15.3,
RRBP1, SBF1, SCAF1, SCARF2, SDF4, SEC16A, SEC61A1, SELENON, SERPINA4, SERPINH1, SH3BP4, SH3PXD2A, SHC1, SKI, SLC10A1, SLC12A4, SLC2A2, SLC39A7, SLC4A2, SNX33, SPARC, SPTAN1, SRCAP, SRRM2, STC2,
SUPT6H, SYDE1, TAOK2, TBC1D9B, TEAD1, TIMP2, TLN1, TMEM184B, TMEM63B, TNRC18, TPM4, TRAM2, TRIO, TRRAP, TTYH3, UGT1A4, UPF1, VASN, VEGFC, VIM, ZC3H7B, ZCCHC24, ZDHHC5, ZNF469, ZSWIM8
